Organism: Homo sapiens
Source: Enrichr library Achilles fitness
Set type: genes whose shRNA knockdown changes the fitness of a cancer cell line more than in other lines
Resource: http://www.broadinstitute.org/achilles

Fitness increased (119):
ACLY, ACP7, ACTB, ACTL6A, ADORA1, ADPRM, ALDOA, AP2S1, APOM, ARCN1, ARG1, ATP2A2, AURKB, CACNA2D4, CAPZB, CASP8AP2, CCT5, CDC40, CDCA8, CKAP5, COPZ1, COX4I1, CPN1, CTSG, DDAH1,
DERA, DHPS, EEF2, EFTUD2, EGFL6, EGFR, EIF2B3, EIF2S2, EIF3E, EIF3F, EIF4A3, EPB41, FBXL20, FZD8, GOLGA4, GPS1, HOXB6, HSPA8, IL1B, IL1RAP, IMPDH2, IQGAP1, ITGB3BP, KRT13, LCN15,
LOC390705, LOC647208, LONP1, LSM4, MAP2K6, MCHR1, MDM4, MED14, MED20, MED28, METTL14, MRPL38, MYCBP2, MYL12B, NAPA, NAPEPLD, NAPG, NDUFS1, NELL2, NME5, NONO, NRF1, NSD3, NUCLEOLIN, NUDT1,
NXF1, PAQR5, PCDHGA2, PLXNA4, PNPT1, POLD1, PPP1R12A, PPP2R2D, PPP6C, PRKAR1A, PRPF31, PRPF38B, PSMC4, PSMC5, PSMD11, RAB33A, RAD17, RARS1, RICTOR, RNASE8, RNF168, RPH3A, RPL5, RPS11, SEM1,
SERHL2, SLU7, SNRPD2, SPATA8, SRSF2, SSRP1, SULT1C4, TAS2R38, TBL3, TPCN2, TRIM58, U2SURP, UGT1A3, UGT1A4, UGT1A7, USP7, WBP11, ZMYM1, ZNF135

Fitness decreased (54):
IMMP2L, TEC, CHFR, MARK3, PISD, PSMB5, RHOA, CDH3, SLC16A12, THNSL1, MAPK13, CDK4, EED, LPAR1, HIVEP1, AIRE, GATAD2A, SLC37A1, HNRNPH3, SMAD4, PUF60, CHST12, ZNF766, MKX, USP10,
RIPK1, PEBP4, LSM6, RGL4, IGFBP5, ASNS, LOC442028, PLCB3, NCOR1, SLC10A6, HOXD11, MSMO1, BCL2L1, HYLS1, POLN, DLX1, TFAP2A, ATP6V1B2, ZNF485, API5, G2E3, TP53RK, CLDN14, ACTR3B, EPS8,
HTR4, BATF, TEAD1, ACSL3

Gene list: CAL120-breast
